Melanoma A-375 BTO:0002806 3hrs 50cm 400to1200 Rep2
Homo sapiens, Enrichr library ProteomicsDB 2020

Set type: proteins with high abundance in a cell line or tissue by mass spectrometry
Resource: https://www.proteomicsdb.org/

Genes (166):
ACSL3, ACTG1, ACY1, ADAT1, AHDC1, AKT3, ALDH1A3, AMACR, AMOTL1, ARHGAP39, ATP5MF, BANF1, BARD1, BCL7C, BCOR, BSCL2, BTF3L4, C15orf40, C1QBP, CA5B, CADM4, CAPN5, CAPS, CASZ1, CBFA2T2,
CCT6B, CDK2AP1, CHCHD4, CNIH4, COL4A2, CRTC1, CSPP1, DAP, DERL2, DNAJC6, DPY30, EHBP1, EIF4EBP1, EIF5A, ELOVL1, EPC1, ERO1B, EVI5, FAAP100, FAM114A1, FBXO11, FCER1G, FMNL2, FMNL3, FSD1,
GEMIN7, GNAS, GSN, GTF2IRD1, HAPLN1, HDGF, HMGA1, HMGA2, HNRNPK, HPCAL1, HSBP1, IL13RA2, IMPDH2, INPP5F, ITGB8, KDM6A, KHDRBS1, KIAA1217, LARP6, LATS1, LMNA, LMTK2, LOXL4, LYST, MACROH2A1,
MAGEA4, MAGOH, MANSC1, MED7, MELTF, MOCOS, MT2A, MTAP, MYL6B, NDEL1, NES, NHSL1, NUCKS1, OSBPL10, PDE1C, PHB1, PHC2, PHF12, PHF21A, PLOD3, PLXNA2, POGK, POLI, PPM1G, PRAF2,
PRKCSH, PRKD1, PSAP, PXN, PYGB, QDPR, R3HDM4, REST, RGL2, RPLP1, RPLP2, RPP25, RPS15, S100A1, S100A13, S100B, SDF2, SEC61G, SENP6, SERPINA3, SH3BGRL3, SH3PXD2A, SHROOM3, SIK2, SLC20A1,
SLC26A2, SLC4A7, SNX14, SOD3, SOX10, SPATS2L, SPRY4, SREBF2, STARD13, STOML2, SV2A, SVIL, SYNM, TAF9, TATDN3, TBX3, THEM4, TINAGL1, TMT1B, TNRC18, TNRC6C, TOMM6, TOMM7, TOR1AIP2, TPCN1,
TRERF1, TTC21B, TUBB3, TUBB4A, TUBB8, UBE2N, UBQLN1, UQCRFS1, USP40, VAT1L, WDSUB1, YIF1B, YIPF2, ZBTB2, ZNF316, ZNF384
